# GO0034097 response to cytokine stimulus

Organism: Mus musculus
Source: miEAA, miRWalk GO mature

microRNAs (40):
mmu-let-7b-5p, mmu-miR-101a-3p, mmu-miR-106a-5p, mmu-miR-106b-5p, mmu-miR-124-3p, mmu-miR-133a-3p, mmu-miR-136-5p, mmu-miR-140-5p, mmu-miR-146a-5p, mmu-miR-149-5p, mmu-miR-15a-5p, mmu-miR-16-5p, mmu-miR-17-5p, mmu-miR-181a-1-3p, mmu-miR-181a-5p, mmu-miR-195a-5p, mmu-miR-199a-3p, mmu-miR-19b-3p, mmu-miR-1a-3p, mmu-miR-200a-3p, mmu-miR-20a-5p, mmu-miR-210-3p, mmu-miR-24-3p, mmu-miR-26a-5p, mmu-miR-297a-5p,
mmu-miR-29a-3p, mmu-miR-29b-3p, mmu-miR-301b-3p, mmu-miR-30e-5p, mmu-miR-324-3p, mmu-miR-340-5p, mmu-miR-34a-5p, mmu-miR-34c-5p, mmu-miR-425-5p, mmu-miR-449a-5p, mmu-miR-497a-5p, mmu-miR-503-5p, mmu-miR-7b-5p, mmu-miR-9-5p, mmu-miR-93-5p
